Epidermis
Mus musculus, miEAA, TransmiR Tissues precursor

microRNAs (246):
mmu-mir-7213, mmu-mir-6927, mmu-mir-8120, mmu-mir-6374, mmu-mir-5130, mmu-mir-6546, mmu-mir-126a, mmu-mir-7116, mmu-mir-1930, mmu-mir-1942, mmu-mir-12196, mmu-mir-7682, mmu-mir-196a-1, mmu-mir-30a, mmu-mir-8107, mmu-mir-330, mmu-mir-1291, mmu-mir-7000, mmu-mir-706, mmu-mir-12193, mmu-mir-6979, mmu-mir-1905, mmu-mir-1970c, mmu-mir-6963, mmu-mir-7651,
mmu-mir-7663, mmu-mir-1950, mmu-mir-7091, mmu-mir-3091, mmu-mir-6538, mmu-mir-6982, mmu-mir-7239, mmu-mir-7650, mmu-mir-702, mmu-mir-5619, mmu-mir-7050, mmu-mir-6999, mmu-mir-8105, mmu-mir-6386, mmu-mir-103-2, mmu-mir-340, mmu-mir-5113, mmu-mir-1931, mmu-mir-7048, mmu-mir-6955, mmu-mir-7227, mmu-mir-106b, mmu-mir-324, mmu-mir-3109, mmu-mir-12192,
mmu-mir-212, mmu-mir-12194, mmu-mir-1904, mmu-mir-7018, mmu-mir-3069, mmu-mir-3971, mmu-mir-6338, mmu-mir-7061, mmu-mir-1956, mmu-mir-6923, mmu-mir-7082, mmu-mir-1958, mmu-mir-546, mmu-mir-7237, mmu-let-7a-2, mmu-mir-592, mmu-mir-6929, mmu-mir-1967, mmu-mir-3100, mmu-mir-7089, mmu-mir-6965, mmu-mir-6937, mmu-mir-21a, mmu-mir-3075, mmu-mir-1954,
mmu-mir-7671, mmu-mir-5627, mmu-mir-7668, mmu-mir-7664, mmu-mir-6924, mmu-mir-7039, mmu-mir-3473d, mmu-mir-1933, mmu-mir-3113, mmu-mir-31, mmu-mir-6919, mmu-mir-8102, mmu-mir-6541, mmu-mir-7115, mmu-mir-3064, mmu-mir-7023, mmu-mir-7025, mmu-mir-7041, mmu-mir-692-1, mmu-mir-7a-1, mmu-mir-7669, mmu-mir-6902, mmu-mir-92b, mmu-mir-130b, mmu-mir-3076,
mmu-mir-1960, mmu-mir-7220, mmu-let-7f-2, mmu-mir-6922, mmu-mir-7085, mmu-mir-6400, mmu-mir-130a, mmu-mir-3098, mmu-mir-8092, mmu-mir-6236, mmu-mir-200a, mmu-mir-6991, mmu-mir-1191b, mmu-mir-5110, mmu-mir-1843a, mmu-mir-693, mmu-mir-7016, mmu-mir-455, mmu-mir-132, mmu-mir-5134, mmu-mir-3066, mmu-mir-6917, mmu-mir-7027, mmu-mir-6988, mmu-mir-6975,
mmu-mir-151, mmu-mir-5104b, mmu-mir-5123, mmu-mir-7670, mmu-mir-6909, mmu-mir-5103, mmu-mir-6932, mmu-mir-301b, mmu-mir-7012, mmu-mir-7662, mmu-mir-3082, mmu-mir-185, mmu-mir-1892, mmu-mir-6993, mmu-mir-6961, mmu-mir-6948, mmu-mir-1966, mmu-mir-12191, mmu-mir-7076, mmu-mir-6954, mmu-mir-101c, mmu-mir-7677, mmu-mir-9718, mmu-mir-5131, mmu-mir-7092,
mmu-mir-6910, mmu-mir-10b, mmu-mir-345, mmu-mir-29b-1, mmu-mir-203b, mmu-mir-711, mmu-mir-7045, mmu-mir-6942, mmu-mir-207, mmu-mir-301a, mmu-mir-6904, mmu-mir-6898, mmu-mir-7661, mmu-mir-6977, mmu-mir-6926, mmu-mir-7068, mmu-mir-200b, mmu-mir-5133, mmu-mir-7043, mmu-mir-12181, mmu-mir-214, mmu-mir-709, mmu-mir-8094, mmu-mir-8114, mmu-mir-7685,
mmu-mir-107, mmu-mir-5709, mmu-mir-7665, mmu-mir-1946b, mmu-mir-6920, mmu-mir-3057, mmu-mir-762, mmu-mir-8098, mmu-mir-9769, mmu-mir-6345, mmu-mir-3088, mmu-mir-7008, mmu-mir-7057, mmu-mir-7081, mmu-mir-6990, mmu-mir-8115, mmu-mir-5122, mmu-mir-203, mmu-mir-7051, mmu-mir-5623, mmu-mir-1982, mmu-mir-8108, mmu-mir-186, mmu-mir-343, mmu-mir-7087,
mmu-mir-25, mmu-mir-5100, mmu-mir-12188, mmu-mir-6987, mmu-mir-3083b, mmu-mir-6911, mmu-mir-3077, mmu-mir-146b, mmu-mir-7212, mmu-mir-6996, mmu-mir-93, mmu-mir-6964, mmu-mir-6930, mmu-mir-3084-1, mmu-mir-3089, mmu-mir-98, mmu-mir-8119, mmu-mir-6943, mmu-mir-6418, mmu-mir-7687, mmu-mir-6539, mmu-let-7g, mmu-mir-199a-2, mmu-mir-8111, mmu-mir-125b-1,
mmu-mir-6947, mmu-mir-30d, mmu-mir-6399, mmu-mir-7079, mmu-mir-5136, mmu-mir-12197, mmu-mir-664, mmu-mir-6921, mmu-mir-7074, mmu-mir-721, mmu-mir-26b, mmu-mir-7040, mmu-mir-1955, mmu-mir-3058, mmu-mir-429, mmu-mir-339, mmu-mir-29a, mmu-mir-7b, mmu-mir-9-2, mmu-mir-3473g, mmu-mir-140
